Organism: Homo sapiens
Source: Enrichr library Rummagene signatures
Set type: gene sets mined from supplementary tables of open-access papers
Resource: https://rummagene.com/

Labelled down (12):
PRDM16, PIWIL4, TRIM24, NFIA, TRAF7, ZBTB16, MNX1, YAP1, STAT1, ZNF710, SMAD6, NFYC

Set: PMC6547541-13059 2019 1713 MOESM2 ESM.xlsx-PageRank DN-Unnamed 100
Study: PMC6547541
